# TG(20:1(11Z)/20:5(5Z,8Z,11Z,14Z,17Z)/22:1(13Z))

Organism: Homo sapiens
Source: Harmonizome dataset HMDB Metabolites of Enzymes
Set type: metabolite
Association: protein-metabolite associations by manual literature curation
Measurement: association by literature curation

Genes (34):
CPT1B, PNLIPRP1, PNLIPRP2, CPT2, PLB1, P4HB, PNPLA4, CEL, LIPG, LIPF, APOA5, MOGAT2, LIPC, PNPLA3, CETP, PNLIP, SLC27A1, DGAT2, MTTP, APOA4, MOGAT1, APOB, APOA1, CD36, DGAT1,
MGLL, MOGAT3, CES1, LPL, LIPA, APOE, CPT1A, LIPE, APOC3

Link: http://www.hmdb.ca/metabolites/HMDB50796
